# GNF-PF-4659

Organism: Homo sapiens
Source: DGIdb

Targets (8):
- APOBEC3F (apolipoprotein B mRNA editing enzyme catalytic subunit 3F): DTC
- APOBEC3G (apolipoprotein B mRNA editing enzyme catalytic subunit 3G): DTC
- GMNN (geminin DNA replication inhibitor): DTC
- HTT (huntingtin): DTC
- MAPT (microtubule associated protein tau): DTC
- NFE2L2 (NFE2 like bZIP transcription factor 2): DTC
- NR2F2 (nuclear receptor subfamily 2 group F member 2): DTC
- RAD52 (RAD52 DNA repair protein): DTC
